# xanthine transmembrane transporter activity

Organism: Candida albicans SC5314
Source: Gene Ontology annotations
Aspect: molecular function
Evidence codes: IBA biological aspect of ancestor

Enables the transfer of xanthine from one side of a membrane to the other. Xanthine (2,6-dihydroxypurine) is a purine formed in the metabolic breakdown of guanine, but is not present in nucleic acids.

Genes annotated directly (1):
- XUT1 (Xut1p): enables, IBA

Identifier: GO:0042907
Parent terms: is a purine nucleobase transmembrane transporter activity
